Inh L1-2 Vip Scml4 (id:284)
Homo sapiens, Enrichr library HuBMAP ASCT plus B augmented w RNAseq Coexpression

Set type: marker genes of a cell type
Resource: https://hubmapconsortium.github.io/ccf-asct-reporter/

Genes (99):
ABCA6, ABCA8, ABCA9, ABCC9, ABI3BP, ACTA2, ADAM33, ADAMTSL1, ADGRF5, ADGRL4, ADH1B, ANGPTL1, ANGPTL2, ASPN, BGN, C1QTNF5, C1QTNF7, C1R, C1S, CCDC80, CDH11, CDH13, CFH, CLEC14A, COL14A1,
COL15A1, COL1A2, COL3A1, COL6A3, COL8A1, COX7A1, CPXM2, CYBRD1, DCN, DDR2, DLC1, DPT, ECM2, ELN, EMCN, FAM180A, FAP, FBN1, FGF7, FIBIN, FILIP1L, FLRT2, FMOD, FNDC1, GALNT15,
IL33, IL6ST, ISLR, ITGA1, ITGA11, ITGBL1, KIAA1755, LAMA2, LAMA4, LMOD1, LOC100506497, LTBP2, LUM, MEDAG, MEOX2, MFAP5, MGP, MXRA5, MYLK, NEGR1, NNMT, OGN, OLFML1, OMD, PALMD,
PAMR1, PDGFRA, PEAK1, PLA2R1, PLSCR4, PODN, POSTN, PRELP, PRRX1, PTPRB, RBMS3, RHOJ, ROBO4, SFRP4, SGCD, SLIT3, SSC5D, SULF1, SVEP1, SYNPO2, TEK, VGLL3, VSTM4, ZBTB20
